Organism: Homo sapiens
Source: ChEA3 tissue library, heart
Content: genes co-expressed with the factor in samples of this tissue

Co-expressed genes (300):
OSGIN1 CEBPD TMEM81 CDK2AP2 SPR CST3 MKNK2 RHOD CHST7 KCNK7 RPS19BP1 TMEM140 TNIP2 NR1H2 MAP1LC3A LSM10 CFD FAM167B S1PR4 NKAPL NENF CPTP MCRIP2 CIAO2B SERTAD1
IGHV3-74 MAF1 NDUFB2 CDC42EP4 PWWP2B PAM16 PHF1 BTBD6 TSSC4 ZNF524 MYPOP BCL7B GLRX2 VPS4A SSNA1 DOHH CD5L PIM3 CCDC107 TPRA1 ESRRA TUSC2 POLR2J DNAJB2 MRPS24
CCND3 IGLV2-23 SLC25A28 UBE2B SLC66A2 AGPAT2 BAG3 IRF7 SURF1 TMIE CDR2L JDP2 ZNF541 TRMT61A MZT2B INAFM1 TAMALIN GADD45GIP1 SOD1 MRPL34 RP11-330H6.5 POR DUSP8 CISD3 CHADL
AURKAIP1 IFRD2 AIP BID SPATA2 CENPB ATF4 TST KRT10 COX14 MAP3K10 TCF24 LYSMD2 DUSP26 BCL3 INPP5K DTNBP1 NBL1 SHROOM1 NDUFAF8 NDUFA13 MID1IP1 AIFM2 COA8 COPS9
C11orf96 TUSC1 HMOX2 HAX1 MAFK CRELD1 SERPINA3 TMEM205 POLR2L SIGIRR TESK1 ITPRIP PHETA1 GTF3A KLHL21 LGI3 POMC GNA11 SELENOK HPCAL1 NINJ1 XBP1 MRPL24 MSRB2 TNFSF13
MAP2K3 MBD3 TMEM109 TMEM70 MRPL41 SMIM29 FBXW5 ACOT8 WDR45 UBTD1 CLTB NUDC G0S2 FBXW4 METRNL INTS15 ZNF768 GPX3 UQCR11 NDUFB7 CHCHD4 PPP2CB NDUFAF2 GEMIN8P4 AL513523.1
AL513523.2 IL15RA PLEKHF1 CDC37L1 CHCHD10 ZNF358 S100A1 ECH1 TNFSF12 JTB SH3GL1P3 TICAM1 TMEM204 SRXN1 COX6A2 IGKV2-24 BORCS6 LCN6 JMJD6 RAB3IL1 ATP6V0B TOLLIP SERP2 KLF15 FBXL15
RPP25L CLDN5 PCBD1 WBP1LP2 NME3 SIRT2 UBC MRPS12 BATF3 ARL8A CDC26 PNPLA2 ABCA17P RPSAP70 LAMTOR1 RASSF1 CDIPT ABTB1 HSBP1L1 SOX18 COMTD1 PTGDS FAM89B HSPB8 PEF1
TMEM203 OSER1 CTU2 FES MRPS18A HDAC11 TP53I13 SDHAF1 CLPP PREB COX4I1 MARCHF2 CYSTM1 FLOT1 NAA38 INSYN1 UQCRQ TINAGL1 SCO2 DBNDD2 MRPL54 ITPK1 RHOG TAS1R3 AUP1
PLA2G2A LRP3 LCN10 RNASEH2C CIMAP1D TM2D3 TOM1 C11orf68 TXNDC11 TCAP SCX EMC6 ANKRD9 MAFF CSRNP1 CTSD SAP25 NDUFB11 UQCC4 MARCHF9 GPR137 SMIM20 SPRYD3 FMO3 SMIM3
HS6ST1 AVPI1 MICOS10 UBL5 ECHS1 BRI3 CCM2 UXT RP5-1187M17.10 ADAM15 RP11-216L13.16 AC013262.1 FUNDC2 RARRES1 TRADD FBXO31 CTSH FASTK SYVN1 JOSD2 FXR2 PRADC1 VAMP5 GTPBP6 H2AJ
GHDC UBL4A NDUFA1 GADD45G COX5B ZER1 PPP1R3F PEBP1 MRPL12 CD320 RASL11A NR0B2 BGLAP MRPL40 PDE4A UBE2QL1 ZFYVE19 USF2 RELA FKBP2 FO538757.1 CDC37 TOB2 TMEM115 MPG

Transcription factor: CEBPB (CCAAT enhancer binding protein beta)
